Organism: Mus musculus
Source: Mouse Genome Informatics, Mammalian Phenotype annotations of single-gene genotypes

Genes whose perturbation gives this phenotype (4):
- Tcof1 (treacle ribosome biogenesis factor 1): Tcof1<tm1Mjd>/Tcof1<+> PMID:10888597
- Hapln1 (hyaluronan and proteoglycan link protein 1): Hapln1<tm1Nid>/Hapln1<tm1Nid> PMID:9988279
- Fgfr1 (fibroblast growth factor receptor 1): Fgfr1<tm9.1Sor>/Fgfr1<tm9.1Sor> PMID:26341559
- Gbx2 (gastrulation brain homeobox 2): Gbx2<tm1.1Mrt>/Gbx2<tm1.1Mrt> PMID:15996652

Further genes annotated to more specific terms (5):
Gas1, Nkx3-2, Tshz1, Foxc2, Tbx1

Phenotype: middle ear ossicle hypoplasia
decrease in the number of normal cells in normal arrangement in the middle ear ossicle, typically resulting in decreased size
Identifier: MP:0030124
Synonyms: hypoplastic middle ear bones; hypoplastic middle ear ossicles
Parent terms: is a small middle ear ossicles
Child terms with annotated genes: gonial bone hypoplasia (5); malleus hypoplasia (3); incus hypoplasia (2); stapes hypoplasia (1)
